cancers
Homo sapiens, Harmonizome dataset GeneRIF Biological Term Annotations

Set type: biological term
Association: gene-biological term associations from literature-supported statements describing functions of genes
Measurement: association by literature curation

Genes (1451):
AATF ABCB1 ABCC4 ABCG2 ABI3 ABL1 ACE ACP1 ACSS2 ACTN4 ACVR1B ACVR2A ADAM10 ADAM12 ADAM15 ADAM17 ADAM23 ADAM28 ADAMTS18 ADCYAP1 ADGRE5 ADH1B ADH1C ADH4 ADH7
ADIPOQ ADIPOR1 ADIPOR2 AFP AGAP2 AGER AGO2 AGTR1 AHCY AHR AHRR AICDA AIM2 AKAP13 AKR1C1 AKR1C3 AKR7A2 AKT1 AKT1S1 AKT2 AKT3 ALCAM ALDH1A1 ALDH2 ALK
ALKBH2 ALOX12 ALOX15 ALOX15B AMACR AMER1 AMFR AMHR2 ANGPT2 ANKRD30A ANO1 ANP32CP ANXA1 ANXA11 ANXA2 APBB1 APC APEX1 APOBEC3B APP AQP3 AR AREG ARHGAP36 ARID1A
ARMC3 ARMCX1 ASCL1 ASH2L ASIP ASTE1 ATAD2 ATF4 ATM ATOH1 ATP2B4 ATR AURKA AXIN2 AXL B2M BAD BAG1 BAK1 BAMBI BAP1 BARD1 BAX BBC3 BCAR1
BCCIP BCL2 BCL2A1 BCL2L1 BCL2L11 BCL6 BDKRB2 BDNF BECN1 BID BIRC2 BIRC3 BIRC5 BIRC6 BIRC7 BMI1 BMP2 BMP4 BMP5 BMP6 BMP7 BNIP3 BRAF BRCA1 BRCA2
BRCA3 BRD7 BRIP1 BRMS1 BSG BTC BTF3 BTG2 BTG4 BUB1 BUB1B C12orf42 C1GALT1C1 C5AR1 C8orf17 CA12 CA9 CAB39 CADM1 CADM2 CALCA CALR CALR3 CANX CAP1
CAP2 CAPG CAPN2 CARD10 CARM1 CASP10 CASP14 CASP2 CASP5 CASP6 CASP7 CASP8 CASP9 CASR CAST CAV1 CAV2 CAVIN3 CBL CBLL1 CBR1 CCAT1 CCDC6 CCDC62 CCK
CCKBR CCL18 CCL2 CCN1 CCN2 CCN4 CCN5 CCNA2 CCNB1 CCND1 CCND2 CCND3 CCNE1 CCR6 CCR7 CD109 CD1D CD200 CD24 CD248 CD40 CD40LG CD44 CD47 CD5
CD83 CDC25A CDCP1 CDH1 CDH13 CDH2 CDH3 CDK1 CDK12 CDK13 CDK2 CDK4 CDK6 CDK9 CDKN1A CDKN1B CDKN1C CDKN2A CDKN2C CDR2 CDX2 CEACAM1 CEACAM5 CEACAM6 CEBPA
CEBPB CEBPG CENPA CENPF CENPH CENPW CFLAR CGB3 CHAF1B CHD1 CHD5 CHEK1 CHEK2 CHFR CHGA CHKA CHL1 CHM CHMP3 CHRNA4 CHST4 CHUK CIB1 CIITA CIP2A
CITED4 CKS1BP7 CLCA2 CLDN1 CLDN2 CLDN3 CLDN4 CLEC2B CLIC4 CLOCK CLPTM1L CLU COL18A1 COL1A1 COL1A2 COP1 COPS8 COTL1 CPE CPEB1 CPEB4 CREB1 CRIPTO3 CRISP3 CRK
CRKL CRP CRYAB CSF1 CSF1R CSF2 CSF3 CSF3R CSNK2A1 CSPG4 CT45A1 CTAG1B CTAG2 CTCFL CTDSPL CTHRC1 CTLA4 CTNNA1 CTNNB1 CTSA CTSB CTSD CTSK CTTN CUL4A
CX3CR1 CXADR CXCL10 CXCL12 CXCL16 CXCL8 CXCR2 CXCR4 CXCR6 CYCS CYFIP1 CYLD CYP17A1 CYP19A1 CYP1A1 CYP1B1 CYP2A6 CYP2C19 CYP2C9 CYP2E1 CYP3A4 CYP3A5 DAB2 DAB2IP DACH1
DAG1 DAPK1 DCC DCDC2 DCSTAMP DDB2 DDX20 DDX39A DDX5 DDX53 DEK DEUP1 DICER1 DIO3 DIRAS3 DKC1 DKK1 DKK3 DKK4 DLC1 DLEU2 DLG1 DLK1 DLX5 DMTF1
DNAJC13 DNMT1 DNMT3B DOCK1 DOK2 DPEP1 DPPA2 DPYD DPYSL5 DROSHA DSC3 DSG3 DUOX2 DUSP23 DUSP26 DYNLRB1 E2F1 E2F3 EBAG9 ECT2 EDN1 EDN2 EDN3 EEF1A2 EEF2
EFNB1 EFNB2 EGF EGFL6 EGFR EIF3E EIF4E EIF4E3 EIF4G1 EIF5A2 EIF6 ELAVL1 EML4 EMSY EMX2 EN1 ENDOG ENO2 ENTR1 EP300 EPAS1 EPB41L3 EPCAM EPHA1 EPHA10
EPHA2 EPHA4 EPHB2 EPHB4 EPHB6 EPHX1 EPO EPOR EPS8 ERBB2 ERBB3 ERBB4 ERBIN ERCC1 ERCC2 ERCC3 ERCC4 ERCC6 EREG ERF ERG ERO1A ESPL1 ESR1 ESR2
ESRP1 ESRRA ETS1 ETV4 ETV6 EXO1 EXOSC5 EZH2 EZR F2R F2RL1 F2RL3 F3 FABP6 FABP7 FADD FAM107B FANCD2 FANCF FAP FAS FASLG FASN FBXO4 FBXW7
FCGR2A FCGR3A FEN1 FERMT1 FERMT2 FFAR2 FGF19 FGF2 FGFR1 FGFR2 FGFR3 FGFR4 FHIT FHL1 FHL2 FILIP1L FLT1 FLT3 FMR1 FN1 FOLH1 FOLR1 FOS FOXA1 FOXC1
FOXM1 FOXO1 FOXO3 FOXO4 FOXP1 FOXP2 FOXP3 FRA6E FSCN1 FUT2 FUT3 FXYD3 FYN FZD7 GABRA3 GADD45G GALNT3 GANAB GAPDH GAS1 GAST GATA3 GBA1 GCLC GDF15
GDI1 GFRA1 GGCT GGT1 GHR GHRH GHRHR GHRL GHSR GINS2 GJA1 GJB1 GJB2 GKN1 GLI1 GLRX3 GLS2 GMNN GNA11 GNAQ GNAS GNL3 GNRHR GNRHR2 GPBAR1
GPC3 GPER1 GPNMB GPRASP1 GPRC5A GPX2 GRB2 GREB1 GREM1 GRHL2 GRHL3 GRIN2D GRK2 GRN GRP GRPR GSDMA GSDMB GSDMC GSDMD GSK3B GSS GSTM1 GSTP1 GSTT1
GUCY2F H2AX HACE1 HAVCR2 HBEGF HCRTR1 HDAC1 HDAC2 HDAC3 HDAC4 HDAC6 HDGF HELQ HEY1 HFE HGF HIC1 HIF1A HIPK2 HLA-C HLA-DRA HLA-G HMGA2 HMGB1 HMMR
HNF1B HNF4A HNRNPA1 HOPX HOTAIR HOXA5 HOXA9 HOXB4 HOXD3 HP HPGD HPSE HRAS HRH1 HRK HSD17B2 HSD17B3 HSD17B7 HSP90AA1 HSP90AB1 HSP90B1 HSPA1A HSPA5 HSPA9 HSPB1
HSPD1 HTRA1 HTRA2 HTRA3 ID1 ID4 IDH1 IDH2 IDO1 IFI16 IFIH1 IFNAR2 IFNB1 IFNG IFT38 IGBP1 IGF1 IGF1R IGF2 IGF2BP3 IGFBP1 IGFBP2 IGFBP3 IGFBP4 IGFBP7
IKBKB IKBKE IL10 IL12A IL12B IL12RB2 IL15 IL15RA IL17F IL17RC IL18 IL1A IL1R2 IL23A IL23R IL24 IL2RB IL2RG IL3 IL32 IL4 IL6 IL9R IMP3 ING1
ING3 ING4 INPP4B INSR IRS2 ISG15 ITGA6 ITGAV ITGB3 ITGB4 ITPRID2 IYD JAG1 JAK1 JAK2 JTB JUN JUP KCNH2 KCNK9 KCNQ1OT1 KCTD11 KDM2B KDM5B KDR
KEAP1 KIF1B KIF5B KISS1 KIT KL KLF4 KLF5 KLF6 KLHL7 KLK10 KLK14 KLK3 KMT2C KPNA2 KRAS KRT19 KRT20 KRT23 KRT5 L1CAM L3MBTL1 LAMA3 LAMC1 LAMC2
LAPTM4B LATS1 LATS2 LBH LCN2 LDHB LEMD1 LEP LEPR LETMD1 LGALS3 LGR5 LHCGR LIFR LIMD1 LIMK2 LINC00312 LMTK3 LNPEP LOX LPAR1 LRIG1 LRP6 LRRC3B LRRK2
LTA LTB4R2 MAD2L1 MAGEA1 MAGEA3 MAGEA6 MAGED1 MALAT1 MAN1B1 MAP1LC3A MAP2K1 MAP2K2 MAP2K6 MAP3K3 MAPK1 MAPK14 MAPK3 MAPK8IP1 MAPRE3 MBD2 MBD4 MCL1 MCM2 MCPH1 MCU
MDM2 MDM4 MED1 MELK MEN1 MEOX1 MET MFGE8 MGMT MIB1 MICAL2 MIF MIG7 MIR1-1 MIR101-1 MIR106A MIR107 MIR122 MIR126 MIR129-1 MIR130B MIR133A1 MIR133B MIR141 MIR143
MIR145 MIR146A MIR148A MIR148B MIR15A MIR16-1 MIR17 MIR181A2 MIR185 MIR192 MIR195 MIR196A2 MIR198 MIR199A1 MIR199A2 MIR200A MIR200B MIR200C MIR203A MIR206 MIR21 MIR210 MIR215 MIR221 MIR222
MIR224 MIR26B MIR27A MIR30C1 MIR30D MIR31 MIR337 MIR34A MIR34B MIR375 MIR487A MIR497 MIR499A MIR569 MIR708 MIR93 MIR98 MIR99A MIRLET7A1 MITF MKI67 MKNK1 MLH1 MME MMP1
MMP10 MMP11 MMP12 MMP14 MMP2 MMP3 MMP7 MMP9 MPL MSH2 MSH3 MSH6 MSLN MSN MST1R MT1X MTA1 MTAP MTDH MTHFD1 MTHFR MTOR MUC1 MUC16 MUC2
MUC4 MUC5AC MUCL1 MUTYH MYC MYCN MYD88 MYH11 MYLKP1 MYO10 MYO6 NACC1 NANOG NAT1 NAT2 NAV3 NBN NCOA1 NCOA2 NCOA3 NDC80 NDRG1 NDUFAF4 NEDD4 NEDD9
NEIL1 NEK3 NEK6 NES NET1 NEU3 NEWENTRY NF2 NFE2L2 NFIB NFKB1 NHERF1 NIPBL NKX2-1 NKX3-1 NME1 NMU NNMT NOD1 NOD2 NOL3 NOTCH1 NOTCH2 NOTCH3 NOTCH4
NOX1 NOX4 NPM1 NPTX2 NPY NQO1 NR2F2 NR3C1 NR4A2 NR5A1 NR5A2 NRAS NRG1 NRG2 NRG3 NRG4 NRP2 NSD2 NSUN2 NTN1 NTRK3 NUCB1 NUCLEOLIN NUF2 NUP88
NUPR1 OGFR OR51E1 OR51E2 ORAI3 OSMR OVGP1 P2RX5 P2RX7 P2RY1 P2RY2 PADI4 PAEP PALB2 PAQR3 PARP1 PARP14 PAX5 PAX6 PAX8 PBOV1 PBRM1 PBX1 PCDH17 PCDH8
PCMT1 PCNA PDCD4 PDF PDGFA PDGFRA PDGFRB PDLIM4 PDS5B PDX1 PEBP1 PECAM1 PEG3 PELP1 PENK PER3 PGD PGR PHACTR4 PHB1 PHF19 PHGDH PHLDA3 PIAS3 PIGR
PIGU PIK3CA PIK3CG PIK3R1 PIK3R3 PIM1 PIN1 PIP PIWIL2 PKIB PKN3 PLA2G2A PLA2G7 PLAT PLAU PLAUR PLCB2 PLCB3 PLCE1 PLK1 PMEPA1 PML PMS2 POLD1 POLE
POLL POLQ POMC PON1 POT1 POU5F1 PPARD PPARG PPARGC1A PPM1D PPP1R1B PPP1R3A PPP2R1B PPP2R2B PPP2R2C PRAME PRDM14 PRDM2 PRDM5 PRDX1 PREX1 PRKAA1 PRKAB1 PRKCA PRKCD
PRKCI PRKD2 PRKN PRL PRMT1 PRMT7 PRNP PRODH PROM1 PRP4K PRSS8 PSCA PSIP1 PSMC4 PSMD10 PSMD4 PTCH1 PTEN PTGER1 PTGER3 PTGS1 PTGS2 PTH1R PTK2 PTK6
PTK7 PTMA PTP4A3 PTPN1 PTPN11 PTPN13 PTPN6 PTPRA PTPRD PTPRG PTPRJ PTPRS PTPRT PTTG1 PXN QSOX1 RAB25 RAB5A RAC1 RAC2 RAD21 RAD50 RAD51 RAF1 RALA
RALB RAN RAP1GAP RAPGEF1 RARB RARRES1 RASSF1 RASSF2 RB1 RB1CC1 RBL2 RBM14 RBM6 RCHY1 RDH16 RDX REG1A REG4 REL RELA RELB REST RET RETN REV3L
REXO6P RFC3 RGS2 RHBDF1 RHEB RHOA RHOBTB2 RHOC RHOU RHOXF2 RIC1 RICTOR RIGI RINT1 RIPK3 RNF11 RNF17 RNF20 RNF43 ROBO1 ROBO2 ROR1 ROS1 RPH3AL RPL22
RPS6KA1 RPS6KA3 RPS6KB1 RRAD RRM2 RRN3 RSF1 RTL10 RUNX1 RUNX1T1 RUNX3 S100A11 S100A6 SAA2 SAE1 SALL4 SASH1 SBK1 SCD SCGB2A1 SCGB3A1 SCTR SDC1 SDC2 SDCBP
SDHB SDHD SEL1L SELE SELP SEM1 SEMG1 SEPTIN4 SEPTIN9 SERPINA1 SERPINB2 SERPINB5 SERPINB9 SERPINE1 SERTAD1 SET SFN SFRP4 SGCE SGK1 SGK3 SGO1 SHBG SHC1 SHH
SIAH2 SIK2 SIM2 SIN3B SIRPA SIRT1 SIRT3 SIRT4 SIRT6 SIX1 SKP2 SLA SLC12A4 SLC12A6 SLC12A7 SLC16A1 SLC16A4 SLC22A2 SLC22A5 SLC26A4 SLC2A1 SLC2A3 SLC34A2 SLC39A4 SLC39A6
SLC39A9 SLC3A2 SLC45A3 SLC5A5 SLC7A5 SLCO1B1 SLIT2 SLPI SMAD2 SMAD3 SMAD4 SMAD7 SMARCA1 SMARCA2 SMARCA4 SMARCB1 SMARCC2 SMC1A SMC2 SMC3 SMC4 SMCHD1 SMPD3 SMURF2 SMYD3
SNAI1 SNAI2 SNCG SNORD50A SNRPD1 SNRPE SNTA1 SOCS1 SOCS3 SOD1 SOD2 SOS1 SOX2 SOX7 SOX9 SP5 SPA17 SPAG9 SPARC SPARCL1 SPDEF SPHK1 SPINK1 SPINK7 SPOP
SPP1 SPTAN1 SRC SRD5A1 SRD5A2 SREBF1 SRPK1 SSBP1 SSTR3 ST14 ST7 STAG2 STAG3 STARD3 STAT1 STAT3 STAT5A STAT5B STEAP1 STK11 STOML2 STRA6 STRADA STRAP STYK1
SULF1 SULT1A1 SULT1A2 SYK SYT5 TACC1 TACR1 TAF1 TAF1B TAGLN TAP1 TASP1 TAX1BP3 TBC1D3F TBX2 TBX21 TBX3 TCEAL7 TCF7 TCF7L2 TCIM TDP1 TEAD1 TERF1 TERF2
TERF2IP TERT TES TET2 TFDP1 TFF1 TFF3 TFPI2 TG TGFB1 TGFBI TGFBR1 TGFBR2 THBS1 THOC1 TIMELESS TIMP1 TIMP2 TINF2 TIPE3 TJP1 TLR4 TLR9 TMC8 TMEFF1
TMEFF2 TMPRSS2 TMPRSS4 TMSB10 TMSB4X TNC TNF TNFAIP8 TNFRSF10B TNFRSF11A TNFRSF12A TNFRSF1A TNFRSF6B TNFSF10 TNFSF12 TNFSF13 TNFSF18 TNK2 TNS4 TNXB TOP1 TOP2A TP53 TP53BP1 TP53BP2
TP53INP1 TP63 TP73 TPMT TPO TRAF2 TRAF3 TRAF4 TRAF6 TRAP1 TRDV2 TRGV9 TRIM37 TRIM62 TRO TRPS1 TRPV4 TSC1 TSC2 TSGA10 TSHR TSPO TSPY1 TSPYL2 TSPYL5
TUBB3 TUSC2 TWIST1 TXNL1 TYK2 TYMP TYMS UBA2 UBD UBE2Q2 UBR5 UCHL1 UCP2 UGT1A1 UGT1A7 UGT2B10 UGT2B17 UMPS UNC5C UPRT USP10 USP28 UXT VCAN VCP
VDR VEGFA VEGFB VEGFC VHL VIM VMP1 VPS13A VPS35 VSIG1 VTCN1 WASF2 WIF1 WIPI1 WNT10B WNT2 WNT5A WNT9A WRAP53 WRN WT1 WWC1 WWOX XAF1 XAGE1B
XBP1 XIAP XIST XPC XRCC1 XRCC2 XRCC5 XRCC6 YAP1 YBX1 YWHAE YWHAG YWHAH YWHAZ YY1 ZBP1 ZBTB7A ZDHHC9 ZEB1 ZEB2 ZFHX3 ZFP36 ZFYVE9 ZMIZ1 ZMYND10
ZNF367
